# limitation of joint mobility

Organism: Homo sapiens
Source: Harmonizome dataset HPO Gene-Disease Associations
Set type: phenotype
Association: gene-phenotype associations by mapping disease genes to disease phenotypes
Measurement: association by data aggregation

A reduction in the freedom of movement of one or more joints. (Human Phenotype Ontology, HP_0001376)

Genes (248):
ABCA12, ACTB, ACTG1, ACTG2, ACVR1, ADAMTS10, ADAMTS2, ADAMTSL2, ADAMTSL4, ADCY6, AGA, AKT1, ALDH3A2, ALOX12B, ALOXE3, ANKH, ANKRD55, ANTXR2, APC, ARSB, ASAH1, ASXL1, ATP7A, ATR, ATRX,
B3GAT3, B3GLCT, BANF1, BAZ1B, BHLHA9, BICD2, BMPR1B, BPNT2, CBS, CCN6, CD247, CD96, CHRNA1, CHRND, CHRNG, CHST3, CISD2, CLCF1, CLIP2, CNTNAP1, COL11A2, COL12A1, COL2A1, COL6A1, COL6A2,
COL6A3, COL9A1, COL9A2, COL9A3, COLEC11, COMP, CPT2, CRLF1, CTNNB1, CYP27A1, DDR2, DES, DOK7, DST, DYM, ECEL1, ELN, EMD, EMG1, EPG5, ERCC1, ERCC2, ERCC5, ERCC6, ERCC8,
ERF, ESCO2, EXOSC3, EZH2, FAS, FBN1, FBN2, FGF9, FGFR1, FGFR2, FGFR3, FKBP10, FLII, FLNA, FLNB, FUZ, GBE1, GDF5, GJB2, GLB1, GLE1, GLRA1, GLRB, GNAS, GNPTAB,
GNPTG, GNS, GPC6, GPHN, GSC, GTF2I, GTF2IRD1, GUSB, HDAC8, HGD, HGSNAT, HNRNPDL, HOXA11, HPGD, HRAS, HSPG2, HUWE1, IDH1, IDH2, IDUA, IFITM5, IL2RA, IL2RB, INPPL1, IRF6,
ITGB4, KAT6B, L1CAM, LARGE1, LEMD3, LIFR, LIMK1, LMBR1, LMNA, LMX1B, LTBP2, MAFB, MATN3, MBTPS2, MECP2, MIPOL1, MMP13, MMP14, MMP2, MMP9, MVK, MYBPC1, MYH3, MYH8, NAGLU,
NIPBL, NOD2, NOG, NOTCH3, NPR2, NSD1, OCRL, PAX3, PCNT, PCYT1A, PDE8B, PDGFRB, PIEZO2, PITX1, PLEC, PLOD2, PLOD3, PLP1, PRG4, PSMB8, PSTPIP1, PTDSS1, PTEN, PTF1A, PTH1R,
PTPN11, PTPN2, PTPN22, PYCR1, RAB18, RAB3GAP1, RAB3GAP2, RAD21, RAI1, RAPSN, RARS2, RECQL4, RFC2, RMRP, RNU4ATAC, SALL4, SCARF2, SCN4A, SF3B4, SGSH, SH3PXD2B, SHH, SHOX, SKI, SLC16A2,
SLC25A19, SLC26A2, SLC29A3, SLC40A1, SLC6A5, SLCO2A1, SLCO5A1, SMAD4, SMARCB1, SMC1A, SMC3, SPEG, SRCAP, SRD5A3, STAT4, STING1, SULF1, SUMF1, TBC1D20, TBL2, TBX2, TBX4, TFAP2A, TGFB1, TGM1,
TNNI2, TNNT1, TNNT3, TNXB, TPM2, TRAPPC2, TREM2, TRPV3, TRPV4, TSEN54, TYK2, TYROBP, UBA1, VANGL1, VIPAS39, VPS33B, VRK1, WFS1, WNT7A, WRN, ZBTB20, ZC4H2, ZMPSTE24

Link: http://compbio.charite.de/hpoweb/showterm?id=HP:0001376
